Retinol Metabolism
Rattus norvegicus, SMPDB, Enrichment Map gene sets

Identifier: SMP0000074
Note: members projected from human orthologs

Genes (30):
- Dhrs9 (dehydrogenase/reductase 9)
- Cyp3a73 (cytochrome P450, family 3, subfamily a, polypeptide 73)
- Pdia4 (protein disulfide isomerase family A, member 4)
- Dhrs3 (dehydrogenase/reductase 3)
- Lrat (lecithin retinol acyltransferase)
- Hspa5 (heat shock protein family A (Hsp70) member 5)
- Pdia6 (protein disulfide isomerase family A, member 6)
- Cyp2a3 (cytochrome P450, family 2, subfamily a, polypeptide 3)
- Awat1 (acyl-CoA wax alcohol acyltransferase 1)
- Erp29 (endoplasmic reticulum protein 29)
- Cyp3a9 (cytochrome P450, family 3, subfamily a, polypeptide 9)
- Bco1 (beta-carotene oxygenase 1)
- Rdh12 (retinol dehydrogenase 12)
- Dhrs4 (dehydrogenase/reductase 4)
- Cyp3a18 (cytochrome P450, family 3, subfamily a, polypeptide 18)
- Aldh1a2 (aldehyde dehydrogenase 1 family, member A2)
- Ugt1a1 (UDP glucuronosyltransferase family 1 member A1)
- Sdf2l1 (stromal cell-derived factor 2-like 1)
- Aldh1a1 (aldehyde dehydrogenase 1 family, member A1)
- Pdia2 (protein disulfide isomerase family A, member 2)
- Dnajb11 (DnaJ heat shock protein family (Hsp40) member B11)
- Rdh16 (retinol dehydrogenase 16)
- Cyp26a1 (cytochrome P450, family 26, subfamily a, polypeptide 1)
- Rdh8 (retinol dehydrogenase 8)
- Dgat1 (diacylglycerol O-acyltransferase 1)
- Rdh11 (retinol dehydrogenase 11)
- Hyou1 (hypoxia up-regulated 1)
- Cyp2b2 (cytochrome P450, family 2, subfamily b, polypeptide 2)
- Retsat (retinol saturase)
- Rpe65 (retinoid isomerohydrolase RPE65)
